Relations of Homo sapiens CLTC in MSigDB transcription factor motif sets, through Pathway Commons

CLTC has its expression controlled by ARNT; CDX2; CEBPA; EGR1; EGR2; EGR3; EGR4; ESRRA; ETS2; ITGAL; LEF1; MAFG; MAZ; MEIS1; MYC; NFE2L1; PAX8; RREB1; SMAD3; SP1; ZIC2; ZIC3.